Human papillomavirus type 53 early protein (gene: E7)
Homo sapiens, Enrichr library Virus-Host PPI P-HIPSTer 2020

Set type: human proteins that interact, or are predicted to interact, with a virus or viral protein
Resource: http://phipster.org/

Genes (36):
- ARHGEF4 (Rho guanine nucleotide exchange factor 4)
- ATM (ATM serine/threonine kinase)
- BRCA1 (BRCA1 DNA repair associated)
- CCNA2 (cyclin A2)
- CCNB1 (cyclin B1)
- CCNF (cyclin F)
- CCNT1 (cyclin T1)
- DPPA5 (developmental pluripotency associated 5)
- EGFR (epidermal growth factor receptor)
- ELAVL1 (ELAV like RNA binding protein 1)
- ESR1 (estrogen receptor 1)
- EZR (ezrin)
- FN1 (fibronectin 1)
- GRB2 (growth factor receptor bound protein 2)
- HNRNPK (heterogeneous nuclear ribonucleoprotein K)
- ITGA4 (integrin subunit alpha 4)
- KHSRP (KH-type splicing regulatory protein)
- MSN (moesin)
- PCBP1 (poly(rC) binding protein 1)
- PCBP2 (poly(rC) binding protein 2)
- RAD23B (RAD23 nucleotide excision repair protein B)
- RB1 (RB transcriptional corepressor 1)
- RBL1 (RB transcriptional corepressor like 1)
- RBL2 (RB transcriptional corepressor like 2)
- SMAD3 (SMAD family member 3)
- SQSTM1 (sequestosome 1)
- SRC (SRC proto-oncogene, non-receptor tyrosine kinase)
- STAT1 (signal transducer and activator of transcription 1)
- STAT3 (signal transducer and activator of transcription 3)
- SUMO1 (small ubiquitin like modifier 1)
- SUMO2 (small ubiquitin like modifier 2)
- TARS1 (threonyl-tRNA synthetase 1)
- UBD (ubiquitin like modifier D)
- VARS1 (valyl-tRNA synthetase 1)
- VCAM1 (vascular cell adhesion molecule 1)
- ZNF883 (zinc finger protein 883)
